Organism: Gallus gallus
Source: Gene Ontology annotations
Aspect: molecular function
Evidence codes: IDA direct assay

Genes annotated directly (1):
- DEGS1 (delta 4-desaturase, sphingolipid 1): enables, IDA PMID:23143414

Further genes annotated to more specific terms (40):
- FKBP1A (FK506 binding protein 1A)
- PPIC
- FKBP5 (FK506 binding protein 5)
- RPE65 (RPE65, retinoid isomerohydrolase)
- FKBP11 (FK506 binding protein 11)
- PPID
- PPIL4
- FKBP4 (FK506 binding protein 4)
- PTPA (protein phosphatase 2 phosphatase activator)
- FKBP7 (FK506 binding protein 7)
- FKBP9 (FK506 binding protein 9)
- PIN4
- PPWD1
- AIPL1 (aryl hydrocarbon receptor interacting protein like 1)
- NKTR (natural killer cell triggering receptor)
- PPIE
- PPIF
- PIN1
- PPIH
- FKBP1B (FK506 binding protein 1B)
- A0A8V0XMH4
- PPIL2
- A0A8V0ZS95
- A0A8V0X6B3
- FKBP8 (FK506 binding protein 8)
- FKBP14 (FK506 binding protein 14)
- GSTZ1 (glutathione S-transferase zeta 1)
- FKBP6 (FK506 binding protein 6)
- PPIL1
- PPIL6
- FKBP15 (FK506 binding protein 15)
- CWC27 (CWC27 spliceosome associated protein homolog)
- AIP (aryl hydrocarbon receptor interacting protein)
- FKBP3 (FK506 binding protein 3)
- PPIG
- PPIB
- FKBP10 (FK506 binding protein 10)
- PPIA
- LOC776067 (E3 SUMO-protein ligase RanBP2-like)
- PPIL3

GO term: cis-trans isomerase activity
Catalysis of a reaction that interconverts cis and trans isomers. Atoms or groups are termed cis or trans to one another when they lie respectively on the same or on opposite sides of a reference plane identifiable as common among stereoisomers.
Identifier: GO:0016859
Parent terms: is a isomerase activity
Child terms with annotated genes: peptidyl-prolyl cis-trans isomerase activity (38); maleylacetoacetate isomerase activity (1); retinol isomerase activity (2)
